# PMC3121749__F8

Organism: Homo sapiens
Source: Harmonizome dataset PFOCR Pathway Figure Associations 2023
Set type: pathway

Graded Nodal/Activin Signaling Titrates Conversion of Quantitative Phospho-Smad2 Levels into Qualitative Embryonic Stem Cell Fate Decisions (Pathway Figure Optical Character Recognition, )

Genes (11):
FOS, JUN, LEFTY1, LEFTY2, NODAL, SKI, SMAD2, SMAD3, SMAD4, SMAD6, SMAD7

Study: PMC3121749
Link: https://pfocr.wikipathways.org/figures/PMC3121749__F8.html
